Organism: Mus musculus
Source: DIANA-TarBase v9

Targets supported by HITS-CLIP (4):
Zeb1, Cmtm4, Aifm1, Abhd17c

microRNA: mmu-miR-7013-3p
